leukotriene C4 synthase deficiency pathway
Rattus norvegicus, Rat Genome Database Pathway Ontology annotations

An autosomal recessive condition resulting from alteration in leukotriene C4 synthesis due to defects in the LTC4 synthase gene.

Identifier: PW:0002491
Synonyms: LTC4 synthase deficiency pathway
Parent terms: is a inborn error of metabolism pathway
Evidence codes: ISO sequence orthology

Genes annotated directly: ISO from SMPDB (27):
Alox5, Cyp2c79, Ptgs1, Alox12b, Cyp2u1, Cyp2b3, Lta4h, Tbxas1, Ptgds, Cyp4f18, Ggt1, Alox12, Prxl2b, Cyp4f6, Gpx1, Cyp2e1, Alox15, Ptgs2, Ptgis, Pla2g4b, Ltc4s, Cyp2j4, Ephx2, Ptges, Cbr1,
Akr1c3, Alox15b
